Phenotype: growth in exponential phase: arrested (sodium chloride)
Species: Saccharomyces cerevisiae S288C
Database: Saccharomyces Genome Database phenotype annotations
Parent terms: is a growth in exponential phase: arrested

Genes whose perturbation gives this phenotype (1):
- HOG1 (mitogen-activated protein kinase HOG1): null, classical genetics, metaphase-block release, unable to undergo osmoadaptation in metaphase-synchronized cells PMID:32265285
